chemical response variant
Caenorhabditis elegans, WormBase phenotype annotations

Animals exhibit variations in their response to a specific chemical compared to that observed in control animals.

Identifier: WBPhenotype:0000523
Parent terms: is a organism environmental stimulus response variant
Child terms with annotated genes: cellular oxidative stress response variant (5); paraquat response variant (182); drug response variant (873); bisphenol A response variant (3); chemosensory response variant (251); response to food variant (27); organism toxic chemical response variant (25); organism desiccation response variant (44); chemical resistant (652); cellular osmotic stress response variant (3); carbon dioxide response variant (29); manganese response variant (10); chemical hypersensitive (539); growth inhibition response to chemical (6); selenium response variant (24); high pH avoidance defective (2); neurotransmitter response variant (2); chemical accumulation abnormal (3); egg laying response to chemical abnormal (1)
Further genes annotated only to more specific terms: 1461

Genes whose perturbation gives this phenotype (34):
- egl-8 (1-phosphatidylinositol 4,5-bisphosphate phosphodiesterase;1-phosphatidylinositol 4,5-bisphosphate phosphodiesterase beta egl-8;Phosphoinositide phospholipase C): (allele) WBPaper00031535
- mec-4 (Degenerin mec-4): (allele) WBPaper00038487
- mev-1 (Succinate dehydrogenase cytochrome b560 subunit, mitochondrial): (allele) WBPaper00058699
- atp-2 (ATP synthase subunit beta, mitochondrial): (allele) WBPaper00058699
- pmp-2 (Peroxisomal Membrane Protein related): (RNAi) WBPaper00044757
- fat-7 (Delta(9)-fatty-acid desaturase fat-7): (RNAi) WBPaper00055850
- cep-1 (Transcription factor cep-1): (RNAi) WBPaper00040806
- osm-6 (Intraflagellar transport protein 52 C-terminal domain-containing protein): (allele) WBPaper00038487
- mek-1 (Dual specificity mitogen-activated protein kinase kinase mek-1): (RNAi) WBPaper00040806
- ocr-2 (Ion transport domain-containing protein): (allele) WBPaper00059946
- osm-9 (Ion transport domain-containing protein): (allele) WBPaper00059946
- dhc-1 (Dynein heavy chain, cytoplasmic): (RNAi) WBPaper00024523
- cdo-1 (Cysteine dioxygenase 1): (allele) WBPaper00056452
- C34E10.10 (rRNA-processing protein UTP23 homolog): (allele) WBPaper00058699
- che-2 (WD_REPEATS_REGION domain-containing protein): (allele) WBPaper00038487
- cyp-35A4 (CYtochrome P450 family): (RNAi) WBPaper00049453
- nhr-49 (NR LBD domain-containing protein;Nuclear hormone receptor family member nhr-49): (RNAi) WBPaper00044571
- nuo-6 (NADH dehydrogenase): (allele) WBPaper00058699
- acdh-10 (putative medium-chain specific acyl-CoA dehydrogenase 10, mitochondrial): (RNAi) WBPaper00044757
- hadb-1 (putative 3-ketoacyl-CoA thiolase): (RNAi) WBPaper00044757
- lat-1 (Latrophilin-like protein 1): (RNAi) WBPaper00006420
- F54D5.7 (putative glutaryl-CoA dehydrogenase, mitochondrial): (RNAi) WBPaper00044757
- isp-1 (Cytochrome b-c1 complex subunit Rieske, mitochondrial): (allele) WBPaper00058699
- F54D5.24 (FTH domain-containing protein): (RNAi) WBPaper00044757
- skn-1 (BZIP domain-containing protein;Protein skinhead-1): (RNAi) WBPaper00028487
- kat-1 (Acetyl-CoA acetyltransferase homolog, mitochondrial): (allele) WBPaper00044757; (RNAi) WBPaper00044757
- acox-1.6 (Acyl-coenzyme A oxidase): (allele) WBPaper00044757; (RNAi) WBPaper00044757
- cyp-35A3 (CYtochrome P450 family): (RNAi) WBPaper00049453
- sta-2 (Signal transducer and activator of transcription b): (RNAi) WBPaper00038424
- aak-2 (5'-AMP-activated protein kinase catalytic subunit alpha-2): (RNAi) WBPaper00044571
- C34E10.12 (CHCH domain-containing protein;CX9C domain-containing protein): (allele) WBPaper00058699
- bus-8B (Alpha-1,3/1,6-mannosyltransferase ALG2): (allele) WBPaper00031667
- try-15 (Peptidase S1 domain-containing protein): (RNAi) WBPaper00024523
- fat-6 (Delta(9)-fatty-acid desaturase fat-6): (RNAi) WBPaper00055850
